# MET receptor recycling

Organism: Homo sapiens
Source: Harmonizome dataset Reactome Pathways 2024
Set type: pathway
Association: protein-pathway associations from curated pathways
Measurement: association by literature curation

Genes (10):
ARF6, CRK, CRKL, GAB1, GGA3, GRB2, HGF, MET, RAB4A, RAB4B

Link: https://reactome.org/PathwayBrowser/#/R-HSA-8875656
